Hyperprolinemia type 1
Homo sapiens, Orphanet rare diseases and associated genes

A rare disorder of proline metabolism characterized biochemically by markedly elevated levels of proline in plasma and urine due to deficiency of proline oxidase. The reported clinical phenotype ranges from asymptomatic to variable neurologic and psychiatric manifestations (including global developmental delay, seizures, autistic features, and hyperactivity).

Identifier: ORPHA:419
Parent terms: is a Disorder of proline metabolism; is a Neurometabolic disease; is a Amino acid or protein metabolism disease with epilepsy; is a Rare syndromic intellectual disability without multiple congenital anomalies/dysmorphic syndrome

Associated genes (1):
- PRODH (proline dehydrogenase 1): disease-causing germline mutation(s), PMID:20524212 PMID:23462603
